Organism: Homo sapiens
Source: GenCC gene-disease validity submissions

Genes (1):
- RMRP (RNA component of mitochondrial RNA processing endoribonuclease): definitive (autosomal recessive, ClinGen) PMID:11207361 PMID:14569125; strong (autosomal recessive, Labcorp Genetics (formerly Invitae)) PMID:250250 PMID:11152140; definitive (autosomal recessive, Myriad Women's Health); definitive (autosomal recessive, G2P); 3 more

Disease: cartilage-hair hypoplasia
Identifier: MONDO:0009595
